ESCRT II complex
Danio rerio, Gene Ontology annotations

An endosomal sorting complex required for transport and functions downstream of ESCRT I complex. It consists of the class E vacuolar protein sorting (Vps) proteins and is required for the membrane recruitment of ESCRT III complex and binds to ubiquitinated cargoes.

Identifier: GO:0000814
Parent terms: is a ESCRT complex; is a membrane protein complex; part of endosome membrane
Aspect: cellular component
Evidence codes: IBA biological aspect of ancestor; IEA electronic annotation

Genes annotated directly (3):
- snf8 (SNF8 subunit of ESCRT-II): part of, IEA; IBA
- vps36 (vacuolar protein sorting 36 homolog): part of, IEA; IBA
- vps25 (vacuolar protein sorting 25 homolog): part of, IEA; IBA
